Organism: Homo sapiens
Source: Enrichr library PhenGenI Association 2021
Set type: genes mapped to variants associated with a trait
Resource: https://www.ncbi.nlm.nih.gov/gap/phegeni

Genes (14):
- ABCC4 (ATP binding cassette subfamily C member 4 (PEL blood group))
- C8orf34 (chromosome 8 open reading frame 34)
- CISD1P1 (CDGSH iron sulfur domain 1 pseudogene 1)
- CPVL (carboxypeptidase vitellogenic like)
- DCBLD1 (discoidin, CUB and LCCL domain containing 1)
- HNRNPCP9 (heterogeneous nuclear ribonucleoprotein C pseudogene 9)
- NPIPA7 (nuclear pore complex interacting protein family member A7)
- OSR1 (odd-skipped related transcription factor 1)
- PLCB1 (phospholipase C beta 1)
- RAP1BP3 (RAP1B pseudogene 3)
- SERBP1 (SERPINE1 mRNA binding protein 1)
- SYNE3 (spectrin repeat containing nuclear envelope family member 3)
- TRIL (TLR4 interactor with leucine rich repeats)
- XYLT1 (xylosyltransferase 1)

Gene set: Irinotecan
